# cyclin binding

Organism: Homo sapiens
Source: Harmonizome dataset GO Molecular Function Annotations
Set type: molecular function
Association: gene-molecular function associations from curated gene annotations
Measurement: association by literature curation

Interacting selectively and non-covalently with cyclins, proteins whose levels in a cell varies markedly during the cell cycle, rising steadily until mitosis, then falling abruptly to zero. As cyclins reach a threshold level, they are thought to drive cells into G2 phase and thus to mitosis. (Gene Ontology, GO_0030332)

Genes (19):
- HDAC3 (histone deacetylase 3)
- INCA1 (inhibitor of CDK, cyclin A1 interacting protein 1)
- INSM1 (INSM transcriptional repressor 1)
- CUL3 (cullin 3)
- CDK5RAP3 (CDK5 regulatory subunit associated protein 3)
- CDK14 (cyclin dependent kinase 14)
- POLN (DNA polymerase nu)
- CDK6 (cyclin dependent kinase 6)
- CDK4 (cyclin dependent kinase 4)
- CDKN1A (cyclin dependent kinase inhibitor 1A)
- CDK2 (cyclin dependent kinase 2)
- USP2 (ubiquitin specific peptidase 2)
- PTCH1 (patched 1)
- CDK12 (cyclin dependent kinase 12)
- CDK1 (cyclin dependent kinase 1)
- CDK13 (cyclin dependent kinase 13)
- FBXO31 (F-box protein 31)
- FBXW7 (F-box and WD repeat domain containing 7)
- MDFIC (MyoD family inhibitor domain containing)

Link: http://amigo.geneontology.org/amigo/term/GO:0030332
